microRNA set: EKC/KEOPS complex (GO:0000408)
Species: Mus musculus
Database: miEAA, GO Annotations indirect mature

microRNAs (67):
- mmu-miR-302a-3p
- mmu-miR-3473c
- mmu-miR-883a-3p
- mmu-miR-9-5p
- mmu-miR-3471
- mmu-miR-30e-5p
- mmu-miR-150-5p
- mmu-miR-384-3p
- mmu-miR-290a-5p
- mmu-miR-466m-3p
- mmu-miR-181a-5p
- mmu-miR-431-5p
- mmu-miR-5127
- mmu-miR-1933-5p
- mmu-miR-5125
- mmu-miR-292a-5p
- mmu-miR-3961
- mmu-miR-291a-3p
- mmu-miR-126a-5p
- mmu-miR-129-2-3p
- mmu-miR-151-5p
- mmu-miR-30c-5p
- mmu-miR-129-1-3p
- mmu-miR-466l-3p
- mmu-miR-669f-3p
- mmu-miR-295-3p
- mmu-miR-466f-3p
- mmu-miR-674-5p
- mmu-miR-21a-5p
- mmu-miR-3087-3p
- mmu-miR-883a-5p
- mmu-miR-3110-5p
- mmu-miR-501-5p
- mmu-miR-1981-5p
- mmu-miR-466d-3p
- mmu-miR-467g
- mmu-miR-30d-5p
- mmu-miR-302b-3p
- mmu-miR-3470b
- mmu-miR-467f
- mmu-miR-384-5p
- mmu-miR-466o-3p
- mmu-miR-297b-3p
- mmu-miR-329-3p
- mmu-miR-3473d
- mmu-miR-344f-3p
- mmu-miR-1971
- mmu-miR-505-5p
- mmu-miR-883b-3p
- mmu-miR-202-5p
- mmu-miR-105
- mmu-miR-3064-5p
- mmu-miR-709
- mmu-miR-694
- mmu-miR-590-5p
- mmu-miR-466e-3p
- mmu-miR-697
- mmu-miR-466a-3p
- mmu-miR-302d-3p
- mmu-miR-30b-5p
- mmu-miR-30a-5p
- mmu-miR-294-3p
- mmu-miR-466i-3p
- mmu-miR-362-3p
- mmu-miR-669e-5p
- mmu-miR-3085-3p
- mmu-miR-448-5p
